# Androgen and Estrogen Metabolism

Organism: Homo sapiens
Source: SMPDB, Enrichment Map gene sets

Genes (12):
- SULT1E1 (sulfotransferase family 1E member 1)
- HSD17B1 (hydroxysteroid 17-beta dehydrogenase 1)
- HSD17B3 (hydroxysteroid 17-beta dehydrogenase 3)
- HSD3B1 (hydroxy-delta-5-steroid dehydrogenase, 3 beta- and steroid delta-isomerase 1)
- UGT2B17 (UDP glucuronosyltransferase family 2 member B17)
- CYP17A1 (cytochrome P450 family 17 subfamily A member 1)
- SRD5A1 (steroid 5 alpha-reductase 1)
- UGT2B11 (UDP glucuronosyltransferase family 2 member B11)
- STS (steroid sulfatase)
- CYP19A1 (cytochrome P450 family 19 subfamily A member 1)
- AKR1D1 (aldo-keto reductase family 1 member D1)
- SULT2B1 (sulfotransferase family 2B member 1)

Identifier: SMP0000068
